# ribonuclease P complex

Organism: Pseudomonas aeruginosa PAO1
Source: Gene Ontology annotations
Aspect: cellular component
Evidence codes: IBA biological aspect of ancestor

A ribonucleoprotein complex that catalyzes cleavage of the leader sequence of precursor tRNAs (pre-tRNAs), generating the mature 5' end of tRNAs.

Genes annotated directly (1):
- rnpA (ribonuclease P): part of, IBA

Identifier: GO:0030677
Synonyms: RNase P complex
Parent terms: is a endoribonuclease complex; is a ribonucleoprotein complex
